Organism: Bos taurus
Source: Gene Ontology annotations
Aspect: biological process
Evidence codes: IEA electronic annotation

Genes annotated directly (1):
- HDAC6 (histone deacetylase 6): involved in, IEA

Further genes annotated to more specific terms (62):
- PARP8 (poly(ADP-ribose) polymerase family member 8)
- AATF (apoptosis antagonizing transcription factor)
- DNAJC3 (DnaJ heat shock protein family (Hsp40) member C3)
- AMFR (autocrine motility factor receptor)
- OS9 (OS9 endoplasmic reticulum lectin)
- DNAJC18 (DnaJ heat shock protein family (Hsp40) member C18)
- DNAJC10 (DnaJ heat shock protein family (Hsp40) member C10)
- DAXX (death domain associated protein)
- ASB11 (ankyrin repeat and SOCS box containing 11)
- QRICH1 (glutamine rich 1)
- RPAP2 (RNA polymerase II associated protein 2)
- YOD1 (YOD1 deubiquitinase)
- ABCB10 (ATP binding cassette subfamily B member 10)
- HSPA5 (heat shock protein family A (Hsp70) member 5)
- ERN1 (endoplasmic reticulum to nucleus signaling 1)
- BHLHA15 (basic helix-loop-helix family member a15)
- ERO1A (endoplasmic reticulum oxidoreductase 1 alpha)
- ERLEC1 (endoplasmic reticulum lectin 1)
- VCP (valosin containing protein)
- EIF2S1 (eukaryotic translation initiation factor 2 subunit alpha)
- BAG3 (BAG cochaperone 3)
- RNF126 (ring finger protein 126)
- HSPB8 (heat shock protein family B (small) member 8)
- UBE2W (ubiquitin conjugating enzyme E2 W)
- NFE2L2 (NFE2 like bZIP transcription factor 2)
- STUB1 (STIP1 homology and U-box containing protein 1)
- A0AAA9TIB6
- HSF1 (heat shock transcription factor 1)
- RHBDD1 (rhomboid domain containing 1)
- UFD1 (ubiquitin recognition factor in ER associated degradation 1)
- CUL3 (cullin 3)
- XBP1 (X-box binding protein 1)
- RNF7 (ring finger protein 7)
- UBR4 (ubiquitin protein ligase E3 component n-recognin 4)
- SIRT1 (sirtuin 1)
- EIF2AK3 (eukaryotic translation initiation factor 2 alpha kinase 3)
- ATF4 (activating transcription factor 4)
- PARP16 (poly(ADP-ribose) polymerase family member 16)
- ERO1B (endoplasmic reticulum oxidoreductase 1 beta)
- DNAJB14 (DnaJ heat shock protein family (Hsp40) member B14)
- PTPN1 (protein tyrosine phosphatase non-receptor type 1)
- A0AAF6Z7L1
- CREB3 (cAMP responsive element binding protein 3)
- KLHL15 (kelch like family member 15)
- SELENOS (selenoprotein S)
- DERL1 (derlin 1)
- SERP2 (stress associated endoplasmic reticulum protein family member 2)
- HSPD1 (heat shock protein family D (Hsp60) member 1)
- VAPB (VAMP associated protein B and C)
- ATXN3 (ataxin 3)
- WFS1 (wolframin ER transmembrane glycoprotein)
- DNAJB12 (DnaJ heat shock protein family (Hsp40) member B12)
- AKIRIN2 (akirin 2)
- SERP1 (stress associated endoplasmic reticulum protein 1)
- TMBIM6 (transmembrane BAX inhibitor motif containing 6)
- TSLIG1 (tRNA splicing ligase complex subunit 1)
- ERN2 (endoplasmic reticulum to nucleus signaling 2)
- HERPUD2 (HERPUD family member 2)
- DERL2 (derlin 2)
- DDIT3 (DNA damage inducible transcript 3)
- DERL3 (derlin 3)
- CDK5RAP3 (CDK5 regulatory subunit associated protein 3)

GO term: cellular response to topologically incorrect protein
Any process that results in a change in state or activity of a cell (in terms of movement, secretion, enzyme production, gene expression, etc.) as a result of a protein that is not folded in its correct three-dimensional structure.
Identifier: GO:0035967
Parent terms: is a cellular response to stress; is a response to topologically incorrect protein
Child terms with annotated genes: cellular response to unfolded protein (49); cellular response to misfolded protein (14)
